Organism: Homo sapiens
Source: ChEA3 tissue library, lymphatic
Content: genes co-expressed with the factor in samples of this tissue

Co-expressed genes (300):
KCNC3, STRADA, SAFB2, SH2B1, ZDHHC8, SYMPK, GGA3, PPP1R3E, POU2AF1, SMG9, SLC25A19, RING1, IRF4, BLNK, ACIN1, NIBAN3, ZNF775, PTK6, GTPBP2, AC006987.4, FBXO46, MCOLN2, ILRUN, TRPV3, POU2F2,
RELB, HLA-DMA, NAPSB, SLC2A6, SPIB, ARHGAP17, AC013444.1, CD37, IGHV5-78, PUS1, MRPS25, IFNLR1, PABPN1, GUCA1B, SNRNP70, ZMIZ2, TRAPPC14, CNOT3, ZC3H12D, AOC2, FGFBP3, BAX, UBALD2, ZBTB12, TNFRSF13B,
HLA-DPB1, SLC2A11, AHSA2P, GSK3A, NSUN5P1, BASP1, FAM229A, ATF6B, RAB4B, PLXNA3, HLA-DQB1, WDR91, LENG8, AKT2, ZNF789, TICAM1, GEN1, RAPGEF1, C15orf62, HPS4, CCHCR1, KCNAB3, YBX1P8, PRKD2, NPIPB11,
ANKRD16, TNK2, MED25, CBLN3, HNRNPAB, KCNJ9, MMP9, NFATC1, POU2AF3, MARCHF9, AGER, RSL24D1P11, B3GNT4, HNRNPUL2, ZACN, CDK5RAP3, TBC1D27P, ATP13A1, FRS3, UBALD1, ZBTB48, PRAG1, MZF1, ZNF672, FBRS,
ACTMAP, NOM1, DPRXP4, SOX8, CAPN14, BICRA, TTLL3, CSNK1E, NFKB2, GGN, KCNN4, CCDC106, TMEM214, TMUB1, RUBCNL, DDX51, RP11-797H7.1, STAT6, PRDM15, CRTC2, SRM, RBM6, NFATC2IP, MYPOP, SLC2A5,
INO80E, DTX3, ASPSCR1, CD40, DOT1L, ZNF865, ZNF783, ZPLD1, IGKV3OR2-268, OXLD1, FIZ1, ANKRD11, ZNF511, BLK, HSF1, PCED1A, KLHL6, CTA-714B7.4, HLA-DMB, METTL25B, VARS1, ZC3H18, IL4R, DENND4B, HLA-DOA,
MTMR1, SF1, AC006987.6, TYSND1, CEMP1, PBX2, CD72, PRR14, QRICH1, KMT2B, CCDC137, CLK2, SIRT7, GET4, PLEKHF2, PROSER3, FBXO41, MTND5P25, MIR9-1HG, FBXW4, IGKV7-3, RP11-358L22.2, RP11-820K3.4, SETD1A, PTGIR,
CLEC4GP1, FBXL6, HLA-DRA, FCF1P7, RP11-611O2.2, PHACTR2P1, SPATA32, SLC12A9, ZNF274, PTPN23, BTBD18, CLECL1, BOLA2P2, FBRSL1, RP11-17P16.2, MARK2P9, FCF1P2, TMEM86B, CDK11B, RP11-330H6.5, C16orf95, TRBJ2-2, AC011933.2, CARMIL2, FBXO44,
CCDC88B, AMD1P3, RP11-568G11.5, CD22, PILRB, KRT8P23, CSK, CELA2B, AC125238.2, CYBA, HMGB1P20, NEFM, RP3-366N23.4, RP11-769N21.2, PELP1, FMO8P, WASH7P, RABEP2, PRR3, SRSF4, CD74, RP11-382D8.3, CHERP, SAMD7, DDX56,
IGLJ1, RP11-597M17.3, BTN2A2, NAPSA, LRP5L, SRRT, PLEKHG2, FAM30C, PHF21B, RP11-101B14.4, DDX11L5, AP1B1P1, CTD-2218G20.1, LAPTM5, MTCO3P44, TRBJ2-7, F8A1, RP11-662B19.1, BTBD2, GDF5-AS1, MRNIP, CNTNAP1, RP11-55K22.2, DRC3, RPL12P21,
RP11-330L19.2, ABHD14B, RP11-330M2.3, SLC6A16, TRBV7-5, RP11-365D9.1, SRRM2, CPT1B, NFKBIE, AL590762.10, IL1RN, PARP3, HLA-DRB1, DHX34, DRD4, RPL7P17, NT5C1B-RDH14, NDUFB4P3, FNDC7, SNRPA, ZRSR2, TCF3, KLHDC4, SYVN1, IZUMO4,
RBM25, PMS2CL, MTND2P19, TESK1, IGLV3-16, MAP3K14, GLI4, ARB2BP, QTRT1, EME2, HDAC10, GSDMB, CD180, ZNF589, HLA-DRB3, PRICKLE3, TNPO2, RP11-136I13.2, SART1, EREG, REXO1, PCDHGB9P, DIO1, GOLGA2P4, TTC21A

Transcription factor: ZNF580 (zinc finger protein 580)
